PD227239
Homo sapiens, Probes & Drugs

Targets (11):
- KDM4E (lysine demethylase 4E): biochemical pActivity 4.55
- HPGD (15-hydroxyprostaglandin dehydrogenase): biochemical pActivity 4.55
- RORC (RAR related orphan receptor C): biochemical pActivity 5.28
- ALOX15 (arachidonate 15-lipoxygenase): biochemical pActivity 4.9
- CASP7 (caspase 7): biochemical pActivity 4.6
- CASP1 (caspase 1): biochemical pActivity 4.6
- FFP: biochemical pActivity 4.4
- ALDH1A1 (aldehyde dehydrogenase 1 family member A1): biochemical pActivity 4.55
- HSD17B10 (hydroxysteroid 17-beta dehydrogenase 10): biochemical pActivity 4.75
- TGR: biochemical pActivity 4.45
- FBXO3 (F-box protein 3): biochemical pActivity 5.85
